Disease: pontocerebellar hypoplasia type 12
Species: Drosophila melanogaster
Database: Alliance of Genome Resources disease annotations
Description: A pontocerebellar hypoplasia that has material basis in homozygous or compound heterozygous mutation in the COASY gene on chromosome 17q21.2.
Identifier: DOID:0112327
Synonyms: COASY-related pontocerebellar hypoplasia; PCH12
Parent terms: is a autosomal recessive disease; is a pontocerebellar hypoplasia
Evidence codes: IEA electronic annotation

Associated genes (1):
- Ppat-Dpck (Bifunctional Phosphopantetheine adenylyltransferase - Dephospho-CoA kinase): implicated via orthology, IEA based on COASY (Hsa)
